Organism: Caenorhabditis elegans
Source: Alliance of Genome Resources curated wild-type expression

Genes expressed here (6):
- unc-53 (Adapter protein unc-53;Calponin-homology (CH) domain-containing protein): (Nematoda Life Stage, in situ reporter) PMID:12091307
- ztf-6 (Zinc finger protein ztf-6): (L1 larva Ce, in situ reporter) PMID:29301976; (L2 larva Ce, in situ reporter) PMID:29301976
- tkr-1 (putative G-protein coupled receptor tkr-1): (Nematoda Life Stage, in situ reporter) PMID:7581455
- inx-12 (Innexin-12): (Nematoda Life Stage, in situ reporter) PMID:19621339
- unc-129 (BMP-like protein unc-129): (Nematoda Life Stage, in situ reporter) PMID:9685266
- ptr-10 (SSD domain-containing protein): (Nematoda Life Stage, in situ reporter) PMID:18508862

Structure: PDEsoR
Socket of PDE
Identifier: WBbt:0004368
Parent terms: is a posterior lateral right ganglion; is a PDE socket cell; part of postdeirid sensillum right
